Organism: Danio rerio
Source: Gene Ontology annotations
Aspect: cellular component
Evidence codes: IBA biological aspect of ancestor; IEA electronic annotation

Genes annotated directly (2):
- afg3l1 (AFG3-like AAA ATPase 1): part of, IBA; IEA
- spg7 (SPG7 matrix AAA peptidase subunit, paraplegin): part of, IBA

GO term: m-AAA complex
Protease complex of the mitochondrial inner membrane that is involved in mitochondrial protein turnover and in processing of proteins imported into mitochondria.
Identifier: GO:0005745
Parent terms: is a inner mitochondrial membrane protein complex; is a peptidase complex
